# CDK6 (cyclin dependent kinase 6)

Organism: Homo sapiens
Source: KEA3, PhosphoNetworks.rawKSI library
Content: substrates found on protein microarrays (PhosphoNetworks)

Substrates (102):
ADIPOR2 ARHGAP20 CAMKK1 CHGB CNOT6 COPS6 CRIP2 CSRP3 CTTN DHX29 DNAJB2 DSE EIF4B EP400 ERCC6L ETS1 ETV7 EXOSC7 EZH1 FGR FOXN3 GPBP1L1 GRK5 GTF3C3 HIRIP3
HLCS HMGN3 HSFX1 HSFY1 KLHL25 LAS1L LCORL LIG1 LZTFL1 MAGEA6 MAGEA9 MAPK12 MBNL3 MDFI MDM4 MLX MXD1 MYRF NANOS1 NCBP2 NELFA NFATC4 NOC2L NOL7 NTHL1
NUP107 NUP133 NUP35 NUSAP1 OLIG3 OTUD7B PAGE4 PCNP PKNOX1 PMS2P3 POLE3 POLR2D PPP1R13L PRNP PUM1 RBM17 RBM19 RBM46 RET RNF14 RNH1 RPA2 RPP14 RUNX1T1 RUVBL1
SET SLC4A1AP SMARCC2 SNAI1 SNRNP70 SSBP4 STUB1 SUFU TCEAL6 TCF3 TERF2IP TRAT1 TRIM28 UBE2K UTP18 WDR45B WWP1 ZC3H7A ZCCHC9 ZDHHC11 ZHX1 ZNF410 ZNF597 ZRANB2 ZSCAN18
ZSCAN20 ZYX
